Gene set: regulation of Rab protein signal transduction (GO:0032483)
Species: Danio rerio
Database: FishEnrichr library GO Biological Process GeneRIF Predicted zscore
Set type: genes predicted for the term from their co-expression with genes already linked to it

Genes (71):
drc4, ldb2a, il6st, il4r.1, abrab, kank3, asic1a, kdr, kdrl, snai1b, notch1b, popdc2, eng, aqp8a.1, gsdf, tfpi2, pdlim5a, kif17, heg1, igf2b, flt1, slc2a10, mtf1, sycp1, spry4,
crb3a, hspg2, tie1, bag3, aldh1a2, pgr, dll4, ltbp3, cdh5, tll1, cfap53, daw1, rhoua, gna12a, dmrt1, tet2, dnaaf4, tgfb1a, trpv4, scube1, bmp10, cc2d2a, popdc1, foxj1a, slc4a1b,
fermt2, epas1b, LOC101883726, fosl2, mul2, spred2b, lhcgr, fgf1a, csrp1a, ccdc80, prdm5, lmo4b, wt1b, cdkl1, cep72, rnf213a, odad3, zdhhc16a, egfra, igfbp6b, ago2
